Transcription factor: ABF4 (AT3G19290)
Species: Arabidopsis thaliana
Database: AGRIS AtRegNet

Confirmed direct targets, PMID 25533953 (4):
BGLU46, IRX9, LAC17, PHV
